# positive regulation of cation transmembrane transport

Organism: Homo sapiens
Source: Gene Ontology annotations
Aspect: biological process
Evidence codes: IEA electronic annotation

Any process that activates or increases the frequency, rate or extent of cation transmembrane transport.

Genes annotated directly (2):
- AMIGO1 (adhesion molecule with Ig like domain 1): involved in, IEA
- AKAP6 (A-kinase anchoring protein 6): involved in, IEA

Further genes annotated to more specific terms (113):
ACTN4 ADCYAP1R1 AKAP5 AKAP7 ANK2 ANO6 APLNR ASPH ATP1B1 ATP1B2 ATP1B3 ATPSCKMT BDKRB1 CACNB2 CACNB3 CAPN3 CASQ1 CAV1 CD19 CD4 CEMIP CHP1 CRACR2A CTSS CX3CL1
CXCL10 CXCL11 CXCL9 CXCR3 DRD1 EDN1 EDNRA F2 F2R F2RL3 FGF13 FHL1 FLNA FXYD1 FXYD2 FXYD3 FXYD4 FXYD5 FXYD6 FXYD6P3 FXYD7 G6PD GPER1 GRIN1 GRM6
GSTO1 HEPH IFNG IL13 KCNC1 KCNC2 KCNE1 KCNE5 KCNH2 KCNIP2 KCNJ2 KCNN4 KCNQ1 LACRT LCN2 LRRC26 LRRC38 LRRC52 LRRC55 MIR1-1 MIR21 MIR210 MS4A1 NIPSNAP2 NOS1
NOS1AP NPPA NPSR1 NTSR1 OPRK1 P2RX1 P2RX2 P2RX3 P2RX4 P2RX5 P2RX7 P2RY6 PDPK1 PLA2G1B PLCG1 PPP3CA PPP3CB PPP3CC PPP3R1 PPP3R2 SCN1B SNCA SRI STAC STAC2
STAC3 STIM1 STIM2 STIMATE STK39 TESC THY1 TOR2A TRPC1 TRPC3 WNK2 WNK3 XCL1

Identifier: GO:1904064
Synonyms: up regulation of cation transmembrane transport; up-regulation of cation transmembrane transport; upregulation of cation transmembrane transport
Parent terms: is a positive regulation of monoatomic ion transmembrane transport; is a regulation of monoatomic cation transmembrane transport
Regulates: positively regulates monoatomic cation transmembrane transport
Child terms with annotated genes: positive regulation of iron ion transmembrane transport (4); positive regulation of potassium ion transmembrane transport (24); positive regulation of sodium ion transmembrane transport (20); positive regulation of calcium ion transmembrane transport (55); positive regulation of cation channel activity (21)
